Organism: Danio rerio
Source: Alliance of Genome Resources disease annotations
Evidence codes: IEA electronic annotation

Associated genes (10):
- txndc15 (thioredoxin domain containing 15): implicated via orthology, IEA based on Txndc15 (Mmu)
- b9d1 (B9 domain containing 1): implicated via orthology, IEA based on B9d1 (Mmu)
- tmem67 (transmembrane protein 67): implicated via orthology, IEA based on Tmem67 (Mmu), mks-3 (Cel)
- rpgrip1l (RPGRIP1 like): implicated via orthology, IEA based on Rpgrip1l (Mmu)
- tmem231 (transmembrane protein 231): implicated via orthology, IEA based on tmem-231 (Cel)
- nphp4 (nephronophthisis 4): implicated via orthology, IEA based on nphp-4 (Cel)
- mks1 (MKS transition zone complex subunit 1): implicated via orthology, IEA based on Mks1 (Mmu)
- cc2d2a (coiled-coil and C2 domain containing 2A): implicated via orthology, IEA based on Cc2d2a (Mmu)
- tbc1d32 (TBC1 domain family, member 32): implicated via orthology, IEA based on Tbc1d32 (Mmu)
- cep55l (centrosomal protein 55 like): implicated via orthology, IEA based on Cep55 (Mmu)

Further genes annotated to more specific terms (8):
- tmem107l (transmembrane protein 107 like)
- tmem216 (transmembrane protein 216)
- nphp3 (nephronophthisis 3)
- tctn2 (tectonic family member 2)
- tmem107 (transmembrane protein 107)
- b9d2 (B9 domain containing 2)
- kif14 (kinesin family member 14)
- cep290 (centrosomal protein 290)

Disease: Meckel syndrome
A ciliopathy that is characterized by renal cystic dysplasia, occipital encephalocele, polydactyly (post axial), hepatic developmental defects, and pulmonary hypoplasia.
Identifier: DOID:0050778
Synonyms: Meckel Gruber syndrome; MKS
Parent terms: is a ciliopathy
Child terms with annotated genes: Meckel syndrome 9 (1); Meckel syndrome 10 (1); Meckel syndrome 11 (1); Meckel syndrome 12 (1); Meckel syndrome 1 (1); Meckel syndrome 2 (1); Meckel syndrome 3 (1); Meckel syndrome 4 (1); Meckel syndrome 5 (1); Meckel syndrome 6 (1); Meckel syndrome 7 (1); Meckel syndrome 8 (1); Meckel syndrome 14 (1); Meckel syndrome 13 (2)
